Organism: Mus musculus
Source: Gene Ontology annotations
Aspect: biological process
Evidence codes: IMP mutant phenotype

Genes annotated directly (1):
- Foxb1 (forkhead box B1): involved in, IMP PMID:10662642; IMP PMID:11170346

GO term: mammillothalamic axonal tract development
The progression of the mammillothalamic axonal tract, from its formation to the mature structure. The mammillothalamic tract is the collection of axons that connects the two major subdivisions of the diencephalon (hypothalamus and thalamus) and closes the diencephalic circuit.
Identifier: GO:0061374
Parent terms: is a animal gross anatomical part developmental process; part of mammillary axonal complex development
